Organism: Rattus norvegicus
Source: miEAA, GO Annotations indirect mature

microRNAs (3):
- rno-miR-150-5p
- rno-miR-21-5p
- rno-miR-22-5p

microRNA set: negative regulation of T cell activation (GO:0050868)
